ZNF84 (zinc finger protein 84)
Homo sapiens, ChEA3 tissue library, fibroblast

Content: genes co-expressed with the factor in samples of this tissue

Co-expressed genes (300):
ZNF91, RP11-272M24.2, ASB12, AP000362.1, EPPIN-WFDC6, OR52B6, RP11-393K19.1, PNISR, CRIP1P4, MTND2P30, OR2AT2P, OR5H8, RP11-151G12.2, SETP11, RP11-166N6.1, HAUS6P2, RP1-13D10.2, ANKRD18CP, SLC26A9, C6orf118, WDR49, RP1-13D10.3, CTD-2272D18.2, DEFB115, AC114755.5,
CFAP58, ANKRD20A11P, RMND5A, ZNF644, ZNF204P, HMGN1P16, RP11-91J3.1, BRWD1, RP5-884C9.3, CSRNP3, RP11-216N14.10, POLR2M, KCNIP4, RP11-506B6.5, CPO, SLC4A1APP2, BTNL8, SULT4A1, NENFP1, CRYGD, ZNF43, ZNF577, CLIC2, PLEKHG3, PRKCZ,
RPS27P16, PPP1R11P2, CLN8, TMEM167A, SETD6P1, UROS, RPL7P43, AF228730.8, ESPNP, APELA, RP11-56L13.4, AC007875.2, ATF7IP, GCC2, ZNF587B, SLC37A3, TET2, DLEU7, RYR2, TOX3, HOMER1, PHF3, RP11-131K17.1, PPP2R1B, OR9R1P,
NCBP3, GSTT4, SYT1, RP11-93M12.1, SF3B1, MTHFR, SLC38A1, RANBP2, SLC9A4, SUB1, FAM169A, HMGN1, USP9YP32, USP9YP7, MALSU1, AGPAT4, INTU, RP11-68D16.2, ACSL3, NUFIP1, PRKXP1, RNMT, SPG11, RLIM, CXorf65,
DENND4C, VPS41, ARHGAP42, PRG2, BAZ2B, RBM11, STOX2, RALGAPA1, ESCO1, MRPS30, RP11-574E24.3, PAICSP7, L1TD1, ACTL6B, GS1-111G14.1, AC011043.1, SNRPN, SEPTIN3, USP44, ZIK1, MCM9, ERLEC1, CCNP, MARCHF1, MKRN1,
FNBP1L, ZBP1, KLHL7, PCDHAC1, RP11-111G20.3, LAMC3, TERF1, SPDYE21, TRIM60P16, CD38, ZNF594, MED12L, JMJD1C, LRRC3B, ARL5B, ZFP64P1, CTDSPL2, SHPRH, PPM1L, OR1J4, NAP1L2, EEF1DP3, ZRANB2, HEATR4, VAX1,
MATR3, ZDBF2, TCEAL8, KDM5B, HOXA5, ADAM32, PANK3, CCNG1, MTF2, RP11-771F20.1, WNT3A, OR5BH1P, FEM1B, DPY30, NRXN1, ZNF394, SMARCE1P1, RP11-575G13.2, CSNK1G3, LARP7, PLK2, CCM2L, FAT3, CHMP1B2P, GALNT9,
ZMYM2, DMTF1, LSAMP, DDHD1, ZNF101, RNF130, STRBP, SMG1P5, MARCHF7, VPS13D, MTND2P24, GPBP1, TET1, ZNF334, RLF, ATP6V1C1, CALM1, CCZ1B, RUFY3, HESX1, PGM2L1, TAF7, ZNF451, RP5-1049N15.2, GOLGA8B,
NBPF11, TCEAL2, ARID4B, PPP1R2, FAM222B, CUL5, ARL14EP, SYT17, CCND2, TXLNG, PTBP2, PAWR, COMMD10, OR52A4P, TIGD1, TIMM8B, LRBA, RP11-361A23.1, SMAD5, RHBG, USP46, RP11-3D23.1, ADAM22, GUCY2D, N4BP2L2,
TCF15, KIF21A, RIMKLB, CRIPTO, PPP2R2B, CLDN19, L3MBTL4, FGF9, GPR79P, SPANXN2, NKTR, PLEKHH1, ACAD8, UBR5, ZNF121, MYSM1, SCOC, DNM3, DOCK3, ZNF711, ABRACL, VASH2, TIA1, WNK3, UPB1,
RP11-1109M24.13, ALMS1, TMEM14DP, SLC38A6, PALS2, KIF1A, ZNF770, SARAF, POLI, CTD-2290C23.2, CTNNB1, RP11-18O11.1, AZIN1, PUM1, AZI2, EFNA3, HLA-DPB2, CCDC90B, APEX2, CRMP1, ZNF442, SP4, RBBP4, ZMYM5, MTCO1P53,
FYB2, ZNF776, BTAF1, DNAAF8, FUT1, PRP4K, POLR3K, RALGPS1, PPM1E, BLTP1, ATP8A1, AP000641.1, PLEKHA5, TTC3, LRRC8B, KIF5C, ISCU, AP1S2, ATP6AP2, ZNF24, ARF4, ZNF92, BRAF, ZCRB1, CCDC144NL
